Organism: Xenopus tropicalis
Source: Gene Ontology annotations
Aspect: biological process
Evidence codes: IEA electronic annotation; ISS sequence or structural similarity

Genes annotated directly (1):
- fzd7 (frizzled class receptor 7): acts upstream of or within, ISS

Genes annotated directly: acts upstream of or within, IEA (9):
- dchs1 (dachsous cadherin-related 1)
- dchs2 (dachsous cadherin-related 2)
- LOC100490072
- nodal1 (nodal homolog 1)
- nodal5 (nodal homolog 5)
- nodal5.3 (nodal homolog 5, gene 3)
- nodal5.4 (nodal homolog 5, gene 4)
- nodal5.5 (nodal homolog 5, gene 5)
- tcap (titin-cap)

Further genes annotated to more specific terms (98):
lama5, dag1, krt34, acta1, foxa2, tbx6, fzd6, pnhd, LOC108648942, ventx1.2, krt24, nphp1, actc1, fuz, krt53, krt23, cxcr4, sox10, foxa1, mespa, tbx18, nphp3, cemip2, bmp4, myo9a,
hspg2, mybpc3, sox9, tbxt.2, vasp, krt12.3, ccdc40, mylk2, hey1, ctnnd1, tcf21, btbd7, krt9.2, msgn1, krt17, krt12, mespb, dvl2, krt15, rfx2, grhl2, krt57, ttn, nlk.2, foxa4,
phactr4, krt15.2, rhoc, foxn4, krt20, MGC75582, eomes, slc39a12, krt54, krt12.4, flrt3, acta2, pals1, cxcl12, sall1, LOC105945215, krt56, arhgap24, irx1, tcf3, fzd8, prickle1, cdk2ap2, greb1l, mesp2,
sox8, krt12.2, intu, tbxt, rhoa, kif26b, gdf3, setdb2, fat4, LOC116407951, krt9, krt70, krt55, vangl2, krt12.5, krt50, celsr2, LOC100494953, sia1, rhoa.2, wt1, LOC101731483, acbd6

GO term: tissue morphogenesis
The process in which the anatomical structures of a tissue are generated and organized.
Identifier: GO:0048729
Parent terms: is a anatomical structure morphogenesis; part of tissue development
Child terms with annotated genes: morphogenesis of an epithelium (75); mesoderm morphogenesis (20); muscle tissue morphogenesis (5); mesenchyme morphogenesis (4)
